BCL2
Homo sapiens, miEAA, NPInter mature

microRNAs (41):
hsa-miR-103a-2-5p, hsa-miR-1271-5p, hsa-miR-132-3p, hsa-miR-1324, hsa-miR-136-3p, hsa-miR-143-3p, hsa-miR-15a-3p, hsa-miR-15b-3p, hsa-miR-16-1-3p, hsa-miR-182-3p, hsa-miR-195-3p, hsa-miR-204-5p, hsa-miR-2053, hsa-miR-21-3p, hsa-miR-211-5p, hsa-miR-212-5p, hsa-miR-30a-3p, hsa-miR-30b-3p, hsa-miR-30c-1-3p, hsa-miR-30d-3p, hsa-miR-30e-3p, hsa-miR-3145-3p, hsa-miR-3179, hsa-miR-34a-3p, hsa-miR-34c-3p,
hsa-miR-424-3p, hsa-miR-4288, hsa-miR-449a, hsa-miR-449b-3p, hsa-miR-450b-3p, hsa-miR-497-3p, hsa-miR-503-5p, hsa-miR-532-3p, hsa-miR-545-3p, hsa-miR-579-3p, hsa-miR-587, hsa-miR-651-5p, hsa-miR-6838-5p, hsa-miR-876-3p, hsa-miR-9-5p, hsa-miR-96-3p
